TG(18:1(11Z)/22:1(13Z)/18:1(11Z))
Homo sapiens, Harmonizome dataset HMDB Metabolites of Enzymes

Link: http://www.hmdb.ca/metabolites/HMDB49345
Set type: metabolite
Association: protein-metabolite associations by manual literature curation
Measurement: association by literature curation

Genes (34):
LPL DGAT2 CEL DGAT1 MTTP CES1 MOGAT3 APOA1 APOA4 LIPF APOE MOGAT2 LIPA CPT1A PLB1 LIPC SLC27A1 PNLIPRP1 APOA5 CD36 CPT2 PNPLA3 CPT1B MGLL MOGAT1
APOB LIPE LIPG CETP P4HB PNLIPRP2 PNPLA4 APOC3 PNLIP
